Organism: Homo sapiens
Source: Enrichr library Rummagene signatures
Set type: gene sets mined from supplementary tables of open-access papers
Resource: https://rummagene.com/

Labelled up (16):
A1CF, ACSM3, ALDH1L2, ARHGDIG, ART3, BACE1, CHRM3, CLPS, ELAPOR1, ESRRG, F11, F2, IL22RA1, NR5A2, NUCB2, PDE6G

Set: PMC7265432-41419 2020 2617 MOESM6 ESM.docx-0-40 Up-Regulated Genes And 23 Down-Regulated Genes In Three GEO Datasets 2
Study: PMC7265432
